Gene set: GOBP_SPHINGOMYELIN_CATABOLIC_PROCESS
Species: Mus musculus
Database: MSigDB 2026.2.Mm, GO biological process
Description: sphingomyelin catabolic process
Exact source: GO:0006685

Members (10):
- Asah1 (N-acylsphingosine amidohydrolase 1)
- Enpp7 (ectonucleotide pyrophosphatase/phosphodiesterase 7)
- Prkcd (protein kinase C, delta)
- Psap (prosaposin)
- Smpd1 (sphingomyelin phosphodiesterase 1, acid lysosomal)
- Smpd2 (sphingomyelin phosphodiesterase 2, neutral)
- Smpd3 (sphingomyelin phosphodiesterase 3, neutral)
- Smpd4 (sphingomyelin phosphodiesterase 4)
- Smpd5 (sphingomyelin phosphodiesterase 5)
- Smpdl3b (sphingomyelin phosphodiesterase, acid-like 3B)
